cognition
Xenopus tropicalis, Gene Ontology annotations

The operation of the mind by which an organism becomes aware of objects of thought or perception; it includes the mental activities associated with thinking, learning, and memory.

Identifier: GO:0050890
Parent terms: is a nervous system process
Child terms with annotated genes: learning or memory (14)
Aspect: biological process
Evidence codes: IBA biological aspect of ancestor; IEA electronic annotation

Genes annotated directly (5):
- chrm1 (cholinergic receptor, muscarinic 1): acts upstream of or within, IEA
- fbxw8 (F-box and WD repeat domain containing 8): involved in, IBA
- grm5 (glutamate receptor, metabotropic 5): acts upstream of or within, IEA
- ptchd1 (patched domain containing 1): involved in, IBA
- th2 (tyrosine hydroxylase 2): involved in, IBA

Further genes annotated to more specific terms (14):
shank1 cntnap2 app cpeb3 nrxn1 egr1 nrxn3 foxb1 rgs14 plcb1 nrxn2 shank2 shank3 camk2a
